positive regulation of CD4-positive, alpha-beta T cell proliferation
Canis lupus familiaris, Gene Ontology annotations

Any process that activates or increases the frequency, rate or extent of CD4-positive, alpha-beta T cell proliferation.

Identifier: GO:2000563
Parent terms: is a positive regulation of alpha-beta T cell proliferation; is a positive regulation of CD4-positive, alpha-beta T cell activation; is a regulation of CD4-positive, alpha-beta T cell proliferation
Regulates: positively regulates CD4-positive, alpha-beta T cell proliferation
Aspect: biological process
Evidence codes: IEA electronic annotation

Genes annotated directly (1):
- TGFBR2 (transforming growth factor beta receptor 2): involved in, IEA
